Organism: Homo sapiens
Source: Harmonizome dataset HMDB Metabolites of Enzymes
Set type: metabolite
Association: protein-metabolite associations by manual literature curation
Measurement: association by literature curation

Genes (41):
ATP10A ATP8B2 ATP11A PEBP1 ATP10D PLA2G1B PEBP4 PLA2G4A PLA2G2E ATP8A2 ABHD4 ATP8B1 PLA2G2D PLA2G6 PLA2G5 PLSCR2 PLTP PLA2G3 ATP11C PLD4 PLSCR3 PLA2G2F PLD3 NAPEPLD ATP10B
SELENOI ATP8B4 PLSCR1 ATP11B PISD PLD1 PLSCR4 PLA2G4B ATP9A PLSCR5 PLA2G12B PLA2G10 CEPT1 PLD2 ATP8A1 ATP8B3

Set: PE(P-16:0e/16:0)
Link: http://www.hmdb.ca/metabolites/HMDB11158
